Phenotype: chemical compound accumulation: abnormal (calcium(2+))
Species: Saccharomyces cerevisiae S288C
Database: Saccharomyces Genome Database phenotype annotations
Parent terms: is a chemical compound accumulation: abnormal

Genes whose perturbation gives this phenotype (1):
- MID1 (Mid1p): null, classical genetics, alpha-factor, mutant shows higher frequency, amplitude, and lifespan of cytosolic calcium bursts in response to ma PMID:28031257
